Organism: Homo sapiens
Source: Harmonizome dataset CCLE Cell Line Proteomics
Set type: cell line
Association: gene-cell line associations by differential expression of genes across cell lines
Measurement: protein expression by mass spectrometry

Genes (321):
UBA7, NUMBL, RNF14, MIS18A, C1GALT1C1, UBXN2B, RBMX, ERCC6, LIMCH1, MCAM, TANC2, TTC9C, KPNA6, DHRS2, LTBP4, COL4A1, RAB13, DESI1, LBR, MTCH1, AGTPBP1, SKP2, IFT81, SPARC, SFR1,
DMD, SFSWAP, COX7C, SEPTIN6, LIAT1, TLCD3A, RPS27L, EXPH5, ANKRD30A, VIPAS39, STK38L, FRMD5, PDCL3, GFM1, DYNC2H1, CPA4, FNBP1, WDFY2, CDKN2A, AKIRIN2, SCN11A, FOXA1, F2R, SGSM3, RENBP,
NEDD4, RNF216, APBB1IP, RBMXL3, SHMT1, IMPA2, PPP3R2, CHD4, PAPOLG, PGM1, EIF2S1, SRF, RAN, RO60, RPAP1, RPS6KA4, FAM171A2, SUMO1, SDF2L1, YIPF4, HEXB, P3H3, TTC21B, AURKB, SUCO,
PRKAR2A, SOX2, YBX1, TSTD1, WIPF1, TRIM14, ATG14, CNOT9, TAF15, TSPYL5, SMPD3, PDIA3, CBX5, KCNMA1, PTBP1, MYADM, TMX2, ECM1, CDK5RAP2, PHIP, ARMH3, PYROXD2, RBM34, FLOT1, LIMS1,
EIF3J, ADD2, FGFRL1, PITX1, RIN3, MRPS30, DAP3, LDHD, SEC11C, RBM45, TRIM28, PGRMC2, GNAO1, ERCC4, ANTKMT, AKAP9, LEPROT, NTMT1, ADSS2, RPL28, MAPRE3, PHC1, HNRNPH1, AKR7A2, CDC42SE1,
NOB1, TRAPPC1, NIBAN1, SLC39A7, TMEM141, LTBR, TACC3, NFYC, PTEN, ZNF668, RRM1, MTHFR, EPB41L1, TTC14, TRAM1, MAP2K1, MSH6, PUF60, RAB20, SLC31A1, HDAC3, MTRES1, PEX2, SLC3A2, NSF,
SARS2, ELF3, LOXL2, INTS15, LRBA, CLDN1, P3H4, PPP2CA, MID1IP1, ATP6V1A, TECR, BAG6, MSL2, EXTL3, MIS18BP1, ARHGAP42, RPL29, CHMP2A, NUP205, MCFD2, MYO10, CCDC14, PTPRE, MAGT1, FASTKD3,
SRSF6, UGCG, TUBB4A, FRY, POLA1, ALPL, FAU, PCBP1, SDR39U1, TMEM63B, PARN, TAF3, PYCR1, NR2F1, OGFRL1, SIRAL2, CRYZ, FLII, RND3, ATL1, DMXL1, CLIC4, ATP2B1, TUBGCP6, CSNK1G1,
DDX10, SCAMP4, KDM5B, MSH2, CAMK4, RBM22, EMD, SNX19, CTPS1, DEGS1, TIMM21, PAK3, DCAF16, RHOT1, APEX1, ANXA8, MCMBP, KIF2C, NR5A1, GSTZ1, ORC6, MISO1, SORT1, MBD3, TMEM214,
STK32C, SNAP29, EXD2, KIF15, GPC6, HAT1, TONSL, STAU1, RANBP10, CUX1, PXMP2, FAM162A, POLR2J, TTLL12, RPL15, SLC25A22, DLGAP5, TXNDC12, KIAA0513, MED21, ZNF618, MCM2, GTPBP10, BMP1, PLEKHA2,
RPL34, OXCT1, COL18A1, HRAS, LSS, NF2, PFAS, HARS1, GAPDHS, LAS1L, STK17A, VPS28, TFG, DDX5, PPP4R3A, CUEDC2, CCT2, TSLIG1, RPS15A, SAE1, IPO11, BHLHE40, USP14, OGFOD1, RXRA,
MYO1B, NEMF, SLC2A3, CDCA3, UBQLN3, INTS3, DDX3Y, AHSG, RCAN1, CES1, FSD1L, ENTPD6, RREB1, SS18, RPL13A, PSMC4, HEXIM2, POGLUT3, PAK4, CT45A5, LTF, TSKU, CCDC186, SLC49A4, PAIP1,
ALG12, AKT3, TENT4A, PRPSAP1, MICAL3, CLSPN, NCLN, LTAP1, RPTOR, SLC25A12, CENPI, ZNF460, NIPBL, NSD2, EXOSC1, HAGH, ISOC2, UQCC1, CKS2, ACBD6, NMT1

Gene set: ASPC1_PANCREAS
Pancreatic Adenocarcinoma cell line (Cancer Cell Line Encyclopedia)
Link: https://depmap.org/portal/cell_line/ASPC1_PANCREAS
